Gene set: Maculopapular Lesion
Species: Homo sapiens
Database: Harmonizome dataset DisGeNET Gene-Phenotype Associations
Link: https://www.disgenet.org/browser/0/1/0/C0423791
Set type: phenotype
Association: gene-phenotype associations curated from genetic association studies
Measurement: genetic association by data aggregation from genome-wide association and other genetic association studies

Genes (13):
COTL1, BTNL2, SLC4A1, CFHR4, EPHB1, ANK1, EPB42, SYT2, HLA-DRB1, SPTB, HDAC9, CRAMP1, SPTA1
